CCL18
Homo sapiens, Harmonizome dataset DGIdb Drug Targets 2026

chemokine (C-C motif) ligand 18 (pulmonary and activation-regulated). This antimicrobial gene is one of several Cys-Cys (CC) cytokine genes clustered on the q arm of chromosome 17. Cytokines are a family of secreted proteins involved in immunoregulatory and inflammatory processes. The CC cytokines are proteins characterized by two adjacent cysteines. The cytokine encoded by this gene displays chemotactic activity for naive T cells, CD4+ and CD8+ T cells and nonactivated lymphocytes, but not for monocytes or granulocytes. This chemokine attracts naive T lymphocytes toward dendritic cells and activated macrophages in lymph nodes. It may play a role in both humoral and cell-mediated immunity responses. [provided by RefSeq, Sep 2014] (NCBI Entrez Gene Database, 6362)

Link: https://dgidb.org/results?searchType=drug&searchTerms=CCL18
Set type: drug
Association: protein-drug associations by data aggregation and curation
Measurement: association by data aggregation

Genes (2):
- CCR1 (C-C motif chemokine receptor 1)
- CCR3 (C-C motif chemokine receptor 3)
